gga-miR-6566-3p
Gallus gallus, miRDB v6.0

Method: targets predicted by MirTarget, scored from 50 to 100; a score above 80 is most likely real

Predicted targets, score 80 to 90 (23):
AMMECR1L B3GALT6 C2CD2 CFAP144 CPLX1 DAGLA DGKE GALE ITPRIP JAKMIP3 KAT6B KCNQ2 LPL MON2 MRPS27 NHSL1 PXDN RAI14 RNF150 TMEM94 USP49 ZC3H12D ZFP91

Predicted targets, score 90 to 100 (12):
- ACAP3 (ArfGAP with coiled-coil, ankyrin repeat and PH domains 3)
- ATRX (ATRX, chromatin remodeler)
- COMMD5 (COMM domain containing 5)
- IPO7 (importin 7)
- KCNAB1 (potassium voltage-gated channel subfamily A member regulatory beta subunit 1)
- LOC428144 (thyrotropin-releasing hormone receptor-like)
- LRP1 (LDL receptor related protein 1)
- MAFB (MAF bZIP transcription factor B)
- MAPK9 (mitogen-activated protein kinase 9)
- MGST3 (microsomal glutathione S-transferase 3)
- MVD (mevalonate diphosphate decarboxylase)
- NTRK3 (neurotrophic receptor tyrosine kinase 3)

Transcript models since retired from RefSeq, score 80 or more (25):
XM_004935372, XM_004947099, XM_004947100, XM_004947102, XM_004947416, XM_015277666, XM_015278687, XM_015278728, XM_015278775, XM_015278844, XM_015278895, XM_015281103, XM_015283795, XM_015284195, XM_015286694, XM_015288711, XM_015288712, XM_015289573, XM_015293564, XM_015296635, XM_015296636, XM_015296637, XM_015296639, XM_015299169, XM_419717
